Organism: Homo sapiens
Source: Harmonizome dataset COMPARTMENTS Curated Protein Localization Evidence Scores
Set type: cellular component
Association: protein-cellular component associations by integrating evidence from manual literature curation
Measurement: association by literature curation

Genes (234):
NES SYNM GPER1 KRT7 KRT5 NEFL FLG KRT4 KRT18 VIM KRT13 KRT14 KRT6C KRT16 KRT20 NEFH UPP2 MICAL1 KRT71 NCKIPSD DLGAP2 KRT76 KRT10 KRT84 KRT82
DST KRT3 LMNA TLK2 NARF KRT2 STN1 LMNB1 MDN1 SERGEF SMARCA2 KRT8 MRPS23 DDX60 CLIP1 STAG2 SMNDC1 CETN3 SMG7 MTRR BCAS3 ERAL1 PCDHB4 ZNF175 EXOSC9
NDOR1 NSFL1C CTNS CLK3 KRT19 FAAP100 NEFM KRT15 KRT17 PLEC KRT80 NFKBIL1 NUP35 CCT8 GTF2E1 CENPQ PSMD10 HNRNPA1 IP6K2 USP10 GFAP SLC1A4 ADD1 HOXA13 STUB1
PKN2 BFSP1 BFSP2 CHD3 EIF1AD TACC1 INA DES TCHP PHLDB2 PRPH PKP1 PNN KRT31 KRT24 SYNE2 SYNE1 ERCC5 VHL NFATC4 STXBP4 LDLRAP1 KRTAP13-4 KRTAP13-1 KRTAP20-1
KRTAP13-2 KRTAP13-3 KRT28 KRTAP27-1 PKP2 KRT23 KRTAP21-1 KRTAP20-2 KRT27 KRT26 KRT25 KRTAP26-1 IFFO1 KRTAP6-2 KRTAP17-1 KRTAP23-1 KRT222 KRT38 KRTAP20-3 KRTAP20-4 SYNC KRTAP6-1 KRTAP15-1 KRT39 KRT32
KRT35 KRT34 KRT37 KRT36 KRT33B KRT33A LMNTD1 KRTAP22-2 KRTAP22-1 KRTAP19-3 KRTAP8-1 KRTAP19-4 KRTAP21-3 KRT40 KRTAP25-1 KRT12 KRTAP19-2 KRTAP6-3 KRTAP21-2 KRTAP19-1 KRT9 KRTAP19-8 KRTAP19-6 KRTAP19-7 KRTAP19-5
MYO5A GJA1 KRT83 KRT85 KRT86 KRT78 KRTAP10-10 KRTAP10-11 KRTAP10-12 KRT81 EIF6 MNS1 KRTAP4-11 KRTAP4-12 KRTAP10-9 CASP14 KRT79 KRTAP2-2 NRP1 DSP KRT6B KRT6A KRTAP24-1 KRTAP2-3 KRTAP5-10
KRTAP5-11 KRT1 LMNB2 JUP KRTAP10-8 KRTAP10-5 KRTAP10-4 IFFO2 KRTAP10-1 KRTAP10-2 KRTAP2-1 KRTAP11-1 KRTAP1-1 KRTAP1-3 KRTAP1-4 KRTAP1-5 NDEL1 KRTAP29-1 KRTAP3-2 KRTAP3-3 KRTAP3-1 KRTAP10-7 KRTAP10-6 KRTAP10-3 PADI6
KRTAP9-8 KRTAP9-9 KRTAP12-4 KRTAP5-4 KRTAP5-5 KRTAP5-6 KRTAP5-7 KRTAP5-1 KRTAP5-2 KRTAP5-3 KRTAP5-8 KRTAP16-1 KRT75 KRT74 KRT77 KRT73 KRTAP12-2 KRTAP12-3 KRTAP12-1 KRTAP9-1 KRTAP9-2 KRTAP9-3 KRTAP9-4 KRTAP9-6 KRTAP9-7
KRTAP4-8 KRTAP4-1 KRTAP4-3 KRTAP4-2 KRTAP4-5 KRTAP4-4 KRTAP4-7 KRTAP4-6 KRT72

Set: intermediate filament cytoskeleton
Cytoskeletal structure made from intermediate filaments, typically organized in the cytosol as an extended system that stretches from the nuclear envelope to the plasma membrane. Some intermediate filaments run parallel to the cell surface, while others traverse the cytosol; together they form an internal framework that helps support the shape and resilience of the cell. (Gene Ontology, GO_0045111)
